Organism: Homo sapiens
Source: GenCC gene-disease validity submissions

Genes (3):
- FGF10 (fibroblast growth factor 10): supportive (autosomal dominant, Orphanet) PMID:16630169
- FGFR2 (fibroblast growth factor receptor 2): limited (autosomal dominant, ClinGen) PMID:16501574 PMID:17682060; supportive (autosomal dominant, Orphanet) PMID:16501574
- FGFR3 (fibroblast growth factor receptor 3): supportive (autosomal dominant, Orphanet) PMID:16501574

Disease: LADD syndrome
Identifier: MONDO:0007872
